GO term: copper ion binding
Species: Danio rerio
Database: Gene Ontology annotations
Description: Binding to a copper (Cu) ion.
Identifier: GO:0005507
Synonyms: copper binding
Parent terms: is a transition metal ion binding
Child terms with annotated genes: cuprous ion binding (1)
Aspect: molecular function
Evidence codes: IBA biological aspect of ancestor; IEA electronic annotation; ISS sequence or structural similarity

Genes annotated directly (6):
- aoc2 (amine oxidase copper containing 2): enables, IEA; IBA
- atp7b (ATPase copper transporting beta): enables, IEA; IBA
- loxl2a (lysyl oxidase like 2a): enables, IEA; ISS
- loxl2b (lysyl oxidase like 2b): enables, IEA; ISS
- sod1 (superoxide dismutase 1, soluble): enables, IEA; IBA
- zgc:63972 (zgc:63972): enables, IBA

Genes annotated directly: enables, IEA (14):
f8, loxl4, sod3b, loxl5b, hephl1b, sco2, moxd1l, moxd1, loxl3b, loxl3a, loxl5a, ccs, pam, hephl1a

Further genes annotated to more specific terms (1):
sncgb
